Organism: Homo sapiens
Source: Enrichr library Pfam InterPro Domains
Set type: genes whose proteins contain a domain or belong to a family
Resource: ftp://ftp.ebi.ac.uk/pub/databases/interpro/

Genes (19):
ATF3, CEBPA, CEBPB, CEBPD, CEBPE, CEBPG, CREBL2, DBP, DDIT3, FOS, FOSB, FOSL2, HLF, IPR011700, JDP2, NFE2L1, NFIL3, TEF, XBP1

Gene set: bZIP 2
